# COMPOUND 11 [PMID: 26431428]

Organism: Homo sapiens
Source: DGIdb

Targets (5):
- MAP2K4 (mitogen-activated protein kinase kinase 4): inhibitor; GuideToPharmacology
- MAP2K7 (mitogen-activated protein kinase kinase 7): inhibitor; GuideToPharmacology
- MAP3K12 (mitogen-activated protein kinase kinase kinase 12): inhibitor; GuideToPharmacology
- MAPK10 (mitogen-activated protein kinase 10): inhibitor; GuideToPharmacology
- MAPK8 (mitogen-activated protein kinase 8): inhibitor; GuideToPharmacology
